Organism: Homo sapiens
Source: Gene Ontology annotations
Aspect: molecular function
Evidence codes: IBA biological aspect of ancestor; IDA direct assay; IEA electronic annotation; IMP mutant phenotype; ISS sequence or structural similarity; NAS non-traceable author statement; TAS traceable author statement

Genes annotated directly (18):
- SLC29A4 (solute carrier family 29 member 4): enables, IDA PMID:15448143; IDA PMID:17018840; IDA PMID:17121826; IDA PMID:20592246; 7 more
- SLC29A3 (solute carrier family 29 member 3): enables, IDA PMID:19164483
- SLC6A4 (solute carrier family 6 member 4): enables, ISS (occurs in brain; has input serotonin); IEA
- SLC17A8 (solute carrier family 17 member 8): enables, IBA
- GABRQ (gamma-aminobutyric acid type A receptor subunit theta): enables, TAS PMID:10449790
- SLC22A1 (solute carrier family 22 member 1): enables, IDA PMID:12439218; IDA (has input serotonin; has target start location external side of plasma membrane; has target end location cytoplasmic side of plasma membrane; has input dopamine; has target start location external side of plasma membrane) PMID:24688079; IDA PMID:24961373; IDA PMID:35469921; 1 more
- SLC17A7 (solute carrier family 17 member 7): enables, IBA
- SLC22A2 (solute carrier family 22 member 2): enables, IDA PMID:16581093; IDA (has target start location external side of plasma membrane; has target end location cytoplasmic side of plasma membrane; has input noradrenaline; has target start location external side of plasma membrane; has target end location cytoplasmic side of plasma membrane) PMID:9687576; IDA PMID:9687576; TAS
- SLC6A3 (solute carrier family 6 member 3): enables, ISS (occurs in brain; has input dopamine); IEA
- SLC29A2 (solute carrier family 29 member 2): enables, IDA (has input adenosine; has target start location external side of plasma membrane; has target end location cytoplasmic side of plasma membrane) PMID:9396714; ISS (has input adenosine; occurs in striatum; has target start location external side of plasma membrane; has target end location cytoplasmic side of plasma membrane); IEA
- SLC6A2 (solute carrier family 6 member 2): enables, ISS (occurs in brain; has input noradrenaline); IEA
- SLC22A3 (solute carrier family 22 member 3): enables, IDA PMID:10196521; IDA PMID:16581093; IDA (has target start location external side of plasma membrane; has target end location cytoplasmic side of plasma membrane; has input dopamine; has target start location external side of plasma membrane; has target end location cytoplasmic side of plasma membrane) PMID:20858707; IDA PMID:20858707; 2 more
- SLC28A2 (solute carrier family 28 member 2): enables, IDA (has target start location external side of plasma membrane; has target end location cytoplasmic side of plasma membrane; has input adenosine) PMID:10087507
- SLC6A15 (solute carrier family 6 member 15): enables, NAS PMID:11112352
- SLC17A6 (solute carrier family 17 member 6): enables, IBA
- SLC29A1 (solute carrier family 29 member 1 (Augustine blood group)): enables, IDA (has input adenosine; has target start location external side of plasma membrane; has target end location cytoplasmic side of plasma membrane) PMID:9396714; ISS (has input adenosine; occurs in striatum; has target start location external side of plasma membrane; has target end location cytoplasmic side of plasma membrane); IEA
- SLC6A16 (solute carrier family 6 member 16): enables, NAS PMID:11112352
- CPLX3 (complexin 3): enables, IEA

Further genes annotated to more specific terms (2):
SLC22A4, SLC18A3

GO term: neurotransmitter transmembrane transporter activity
Enables the directed movement of a neurotransmitter into, out of or within a cell, or between cells. Neurotransmitters are any chemical substance that is capable of transmitting (or inhibiting the transmission of) a nerve impulse from a neuron to another cell.
Identifier: GO:0005326
Parent terms: is a transmembrane transporter activity
Child terms with annotated genes: acetylcholine transmembrane transporter activity (4); neurotransmitter:sodium symporter activity (1)
